Relations of Homo sapiens PLG in curated interaction databases, through Pathway Commons

PLG interacts with ACE2 (IntAct) [PMID 19924243]; ACTB (BioGRID) [PMID 15746964]; ACTG1 (BIND) [PMID 15746964]; AGPAT1 (BioGRID) [PMID 33961781]; AMOT (HPRD) [PMID 11257124]; ANXA2 (HPRD) [PMID 10077593]; APOH (IntAct/HPRD) [PMID 9596664, 16480936]; ARHGAP20 (IntAct/BioGRID) [PMID 32203420]; ARHGAP21 (BioGRID) [PMID 32203420]; ARHGAP26 (IntAct/BioGRID) [PMID 32203420]; ATP5F1B (HPRD) [PMID 10077593]; C7 (BioGRID/HPRD) [PMID 7814888]; CCR1 (BioGRID) [PMID 33961781]; CDC73 (BioGRID) [PMID 27462432]; CDCP1 (HPRD) [PMID 14739293]; CHGA (BioGRID/HPRD) [PMID 11342539]; CLEC3B (HPRD) [PMID 10964919]; CP (HPRD) [PMID 146197]; CPB2 (BioGRID/HPRD) [PMID 1939207]; CRK (BioGRID) [PMID 33961781]; CXCL2 (HPRD) [PMID 10928473]; CYFIP2 (BioGRID) [PMID 21988832]; DDRGK1 (BioGRID) [PMID 32807901]; DPP6 (BioGRID) [PMID 33961781]; E2F6 (BioGRID) [PMID 33961781].
PLG interacts with ENO1 (BioGRID/HPRD) [PMID 11169399]; EP300 (BioGRID) [PMID 21988832]; F10 (BioGRID/HPRD) [PMID 11371191]; F2R (HPRD) [PMID 10978167]; F2RL1 (HPRD) [PMID 12604689]; F3 (BioGRID/HPRD) [PMID 9490681]; FBP1 (BioGRID) [PMID 32041737]; FN1 (BioGRID) [PMID 8360181]; FOXD4L6 (IntAct) [PMID 32814053]; GNG8 (BioGRID) [PMID 33961781]; GOT1 (BioGRID) [PMID 33961781]; HMGB1 (BioGRID/HPRD) [PMID 1909331]; HNF1A (BIND) [PMID 14988562]; HRG (HPRD) [PMID 8478593]; HSP90AA1 (BioGRID) [PMID 31273033]; HSPA1A (BioGRID) [PMID 17206383]; HSPA1B (BioGRID) [PMID 17206383]; HSPA7 (BioGRID) [PMID 17206383]; HSPB1 (BioGRID) [PMID 17206383]; HSPD1 (BioGRID) [PMID 17206383]; IGF2 (HPRD) [PMID 15642732]; IGFBP3 (BioGRID/HPRD) [PMID 7538844, 9688635]; IGHA1 (IntAct) [PMID 15174051]; KLK3 (HPRD) [PMID 10604721]; KNG1 (BioGRID/HPRD) [PMID 9428707].
PLG interacts with LAMA1 (BioGRID/HPRD) [PMID 8360181]; LAMA3 (BioGRID/HPRD) [PMID 10956663]; LMBR1L (BioGRID) [PMID 31073040]; MAP3K2 (BIND) [PMID 9733510]; MAPK14 (BioGRID) [PMID 21988832]; MARVELD2 (IntAct) [PMID 26822058]; MEP1A (HPRD) [PMID 12189145]; METTL14 (IntAct/BioGRID) [PMID 29507755]; MMP3 (HPRD) [PMID 9548733]; MMP7 (HPRD) [PMID 9360944]; MMP9 (HPRD) [PMID 9360944]; MYCN (BioGRID) [PMID 35013218]; NGF (HPRD) [PMID 11729324]; P2RX6 (BioGRID) [PMID 33961781]; PAPPA (BioGRID/HPRD) [PMID 7586586]; PCOLCE (HPRD) [PMID 10625689]; PHF11 (BioGRID) [PMID 33961781]; PINK1 (BioGRID) [PMID 33961781]; PLAT (HPRD) [PMID 11928826]; PLAU (IntAct/HPRD) [PMID 3920216, 25978044]; PLEKHG1 (IntAct/BioGRID) [PMID 32203420]; PLGRKT (IntAct) [PMID 21940822]; PPP2R2B (BioGRID) [PMID 33961781]; PRDX4 (BioGRID) [PMID 21988832]; PRKN (BioGRID) [PMID 35509820].
PLG interacts with PRNP (BIND/HPRD) [PMID 11100730, 11438139]; RACGAP1 (BioGRID) [PMID 32203420]; RAP2A (IntAct/BioGRID) [PMID 18230642, 18624398]; RBBP6 (IntAct/BioGRID) [PMID 18230642, 18624398]; RELA (BioGRID) [PMID 25331947]; RHBDD1 (BioGRID) [PMID 33961781]; RNF2 (BioGRID) [PMID 24457600]; RUVBL1 (HPRD) [PMID 11027681]; S100A10 (BioGRID/HPRD) [PMID 11939791]; SARAF (BioGRID) [PMID 33961781]; SERPINB13 (HPRD) [PMID 10512713]; SERPINB6 (HPRD) [PMID 7548163]; SERPINC1 (HPRD) [PMID 10974350]; SERPINE1 (BioGRID/HPRD) [PMID 11113116]; SERPINF2 (BioGRID/HPRD) [PMID 158022, 2437112]; SERPING1 (HPRD) [PMID 9234243]; SERPINI1 (HPRD) [PMID 12228252]; SERTAD1 (IntAct) [PMID 21911467]; SLC6A1 (BioGRID) [PMID 33961781]; SMAD3 (BioGRID) [PMID 21988832]; SMAD4 (BioGRID) [PMID 21988832]; SPARC (BioGRID/HPRD) [PMID 2745554, 7982919]; SSUH2 (BioGRID) [PMID 33961781]; ST6GALNAC6 (BioGRID) [PMID 33961781]; SUZ12 (BioGRID) [PMID 24457600].
PLG interacts with TFPI2 (HPRD) [PMID 8555184]; THBS1 (BioGRID/HPRD) [PMID 2522013, 6438154]; TP53 (BioGRID) [PMID 32807901]; TRIM31 (BioGRID) [PMID 34650049]; UBE2U (BioGRID) [PMID 33961781]; UFL1 (BioGRID) [PMID 32807901]; YTHDC1 (BioGRID) [PMID 21988832]; YWHAQ (IntAct/BioGRID) [PMID 28514442, 33961781].
PLG is in a complex with IGF2R (CORUM) [PMID 10092105]; PLAU (CORUM) [PMID 10092105]; PLAUR (CORUM) [PMID 10092105]; TGFB1 (CORUM) [PMID 10092105].